GO term: cytosine C-5 DNA demethylase activity
Species: Arabidopsis thaliana
Database: Gene Ontology annotations
Description: Catalysis of the reaction: methyl-dCpdG DNA + H2O = dCpdG DNA + methanol. This reaction is the hydrolytic removal of the methyl group on the 5 position of cytosine in DNA.
Identifier: GO:0051747
Synonyms: DNA methyltransferase activity acting on cytosine C-5
Parent terms: is a hydrolase activity; is a DNA demethylase activity
Aspect: molecular function
Evidence codes: IBA biological aspect of ancestor; IDA direct assay; IMP mutant phenotype

Genes annotated directly (2):
- ALKBH2 (oxidoreductase, 2OG-Fe(II) oxygenase family protein): enables, IBA
- DML3 (demeter-like protein 3): enables, IMP

Shown not to apply (5):
- MBD02 (methyl-CPG-binding domain protein 02): enables, IDA PMID:12787239
- MBD1 (methyl-CPG-binding domain 1): enables, IDA PMID:12787239
- MBD4 (methyl-CPG-binding domain 4): enables, IDA PMID:12787239
- MBD6 (methyl-CPG-binding domain 6): enables, IDA PMID:12787239
- MBD7 (methyl-CPG-binding domain 7): enables, IDA PMID:12787239
